Drug targets in DrugBank (Homo sapiens), drug, status and target genes

APD668 (status not stated): GPR119
BMS-903452 (status not stated): GPR119
GSK-1292263 (status not stated): GPR119
Glyceryl 1-oleate (experimental): GPR119
MBX-2982 (status not stated): GPR119
Undecanoic acid (status not stated): GPR84
Tretinoin (approved, nutraceutical): GPRC5A, OBP2A, ALDH1A2, ALDH1A1, PDK4, LCN1, RXRG, RXRB, RARG, RARA, RARB, RXRA, RARRES1, CRABP1, RBP4
4-[(10s,14s,18s)-18-(2-Amino-2-Oxoethyl)-14-(1-Naphthylmethyl)-8,17,20-Trioxo-7,16,19-Triazaspiro[5.14]Icos-11-En-10-Yl]Benzylphosphonic Acid (experimental): GRB2
Pegademase (approved): GRB2
(S)-AMPA (experimental): GRIA1, GRIA2
CX-717 (illicit): GRIA1, GRIA2, BDNF, GRIA3, GRIA4
CX516 (status not stated): GRIA1
Farampator (status not stated): GRIA1
Fluoro-Willardiine (experimental): GRIA1, GRIA2, GRIA3, GRIA4
Perampanel (approved): GRIA1, GRIA2, GRIA3, GRIA4
Talampanel (status not stated): GRIA1, GRIA2, GRIA3, GRIA4
Willardiine (experimental): GRIA1, GRIA2
(2S)-2-Ammonio-3-[5-(2-methyl-2-propanyl)-3-oxido-1,2-oxazol-4-yl]propanoate (experimental): GRIA2
(3R)-3-cyclopentyl-6-methyl-7-[(4-methylpiperazin-1-yl)sulfonyl]-3,4-dihydro-2H-1,2-benzothiazine 1,1-dioxide (experimental): GRIA2
(3R)-3-cyclopentyl-7-[(4-methylpiperazin-1-yl)sulfonyl]-3,4-dihydro-2H-1,2-benzothiazine 1,1-dioxide (experimental): GRIA2
(3S)-3-cyclopentyl-6-methyl-7-[(4-methylpiperazin-1-yl)sulfonyl]-3,4-dihydro-2H-1,2,4-benzothiadiazine 1,1-dioxide (experimental): GRIA2
(S)-2-Amino-3-(1,3,5,7-Pentahydro-2,4-Dioxo-Cyclopenta[E]Pyrimidin-1-Yl) Proionic Acid (experimental): GRIA2
(S)-DES-ME-AMPA (experimental): GRIA2
2,3,6A,7,8,9-HEXAHYDRO-11H-[1,4]DIOXINO[2,3-G]PYRROLO[2,1-B][1,3]BENZOXAZIN-11-ONE (experimental): GRIA2
2-Amino-3-(3-Hydroxy-7,8-Dihydro-6h-Cyclohepta[D]-4-Isoxazolyl)Propionic Acid (experimental): GRIA2, GRIK1
2-Amino-3-(5-Tert-Butyl-3-(Phosphonomethoxy)-4-Isoxazolyl)Propionic Acid (experimental): GRIA2, GRIK1
Bromo-Willardiine (experimental): GRIA2
Iodo-Willardiine (experimental): GRIA2, GRIK1
N,N'-[biphenyl-4,4'-diyldi(2R)propane-2,1-diyl]dimethanesulfonamide (experimental): GRIA2
Paliroden (status not stated): GRIA2
THIO-ATPA (experimental): GRIA2
2s,4r-4-Methylglutamate (experimental): GRIK2
Domoic Acid (experimental): GRIK2, GRIK1
5,7-Dichlorokynurenic acid (experimental): GRIN1
Acamprosate (approved): GRIN1, GABBR1, GRM5
Acetylcysteine (approved): GRIN1, CHUK, GRIN2B, SLC7A11, GSS, IKBKB, GRIN2A, GRIN3A, ACY1, GRIN2D
CNS-5161 (status not stated): GRIN1
Cycloleucine (experimental): GRIN1
Cycloserine (approved): GRIN1
D-Aspartic Acid (experimental): GRIN1, GRIN2B, GRIN2A
